# histone binding

Organism: Macaca mulatta
Source: Gene Ontology annotations
Aspect: molecular function
Evidence codes: IBA biological aspect of ancestor; IEA electronic annotation; ISS sequence or structural similarity

Binding to a histone, any of a group of water-soluble proteins found in association with the DNA of eukaryotic or archaeal chromosomes. They are involved in the condensation and coiling of chromosomes during cell division and have also been implicated in gene regulation and DNA replication. They may be chemically modified (methylated, acetlyated and others) to regulate gene transcription.

Genes annotated directly (2):
- SMARCA5 (SWI/SNF related, matrix associated, actin dependent regulator of chromatin, subfamily a, member 5): contributes to, IEA
- TBL1Y (transducin beta like 1 Y-linked): enables, ISS

Genes annotated directly: enables, IEA (77):
AGER, APBB1, APLF, ATRX, BCAS3, BRD7, BRDT, CTCFL, CTSL, DAXX, DNAJC2, DNAJC9, DTX3L, EZH2, GLYR1, GRWD1, H2AX, H2BC1, HAT1, HDAC2, HINFP, HIRA, IPO7, IPO9, JAK2,
KDM1B, KDM5A, KDM5B, KMT5C, LOC709083, MCM2, MCM3AP, MLLT3, MLLT6, NBN, NOC2L, PARP9, PHF14, PIH1D1, PKN1, PRKCB, PRMT6, PRMT7, RAG1, RBBP5, RBBP7, RCC1, RNF168, RNF20, RNF8,
SAP30L, SART3, SIRT1, SMARCA2, SMARCA4, SNCA, SPHK2, STAT1, STPG4, TBL1X, TBL1XR1, TNKS, TONSL, UHRF1, UHRF2, UIMC1, USP16, USP3, USP49, USP51, VPS72, VRK1, WDTC1, WRAP53, ZNHIT1,
ZZEF1, ZZZ3

Genes annotated directly: enables, IBA (59):
- INO80 (INO80 complex ATPase subunit)
- ATAD2B (ATPase family AAA domain containing 2B)
- NAP1L3 (nucleosome assembly protein 1 like 3)
- CHD3 (chromodomain helicase DNA binding protein 3)
- L3MBTL1 (L3MBTL histone methyl-lysine binding protein 1)
- NAP1L1 (nucleosome assembly protein 1 like 1)
- PTMA (prothymosin alpha)
- SMARCC2 (SWI/SNF related, matrix associated, actin dependent regulator of chromatin subfamily c member 2)
- TSPYL6 (TSPY like 6)
- ATAD2 (ATPase family AAA domain containing 2)
- A0A5F7ZKU6
- F7DC82
- LOC693785 (prothymosin alpha)
- PHC2 (polyhomeotic homolog 2)
- LOC702864 (prothymosin alpha)
- L3MBTL3 (L3MBTL histone methyl-lysine binding protein 3)
- L3MBTL4 (L3MBTL histone methyl-lysine binding protein 4)
- SCML4 (Scm polycomb group protein like 4)
- LOC698256 (uncharacterized LOC698256)
- PHC3 (polyhomeotic homolog 3)
- A0A5F8A4L4
- TSPYL5 (TSPY like 5)
- LOC694887 (prothymosin alpha pseudogene)
- A0A1D5QKR8
- F7FNY0
- MBTD1 (mbt domain containing 1)
- TSPYL4 (TSPY like 4)
- SMARCC1 (SWI/SNF related, matrix associated, actin dependent regulator of chromatin subfamily c member 1)
- RBBP4 (RB binding protein 4, chromatin remodeling factor)
- SSRP1 (structure specific recognition protein 1)
- NPM3 (nucleophosmin/nucleoplasmin 3)
- NAP1L4 (nucleosome assembly protein 1 like 4)
- TSPY2 (testis-specific Y-encoded protein 2)
- SCMH1 (Scm polycomb group protein homolog 1)
- CHD7 (chromodomain helicase DNA binding protein 7)
- CHD6 (chromodomain helicase DNA binding protein 6)
- TSPYL2 (TSPY like 2)
- SCML1 (Scm polycomb group protein like 1)
- CHD4 (chromodomain helicase DNA binding protein 4)
- TSPYL1 (TSPY like 1)
- A0A1D5R8H9
- SCML2 (Scm polycomb group protein like 2)
- CHD1 (chromodomain helicase DNA binding protein 1)
- SAMD7 (sterile alpha motif domain containing 7)
- ANP32A (acidic nuclear phosphoprotein 32 family member A)
- SAMD11 (sterile alpha motif domain containing 11)
- SBNO1 (strawberry notch homolog 1)
- ANP32B (acidic nuclear phosphoprotein 32 family member B)
- LOC701473 (prothymosin alpha pseudogene)
- LOC706480
- PTMS (parathymosin)
- A0A5F7ZSP5
- SRCAP (Snf2 related CREBBP activator protein)
- PHC1 (polyhomeotic homolog 1)
- A0A1D5QAM1
- LOC697938 (histone-binding protein RBBP4)
- SBNO2 (strawberry notch homolog 2)
- A0A1D5RGZ7
- SET (SET nuclear proto-oncogene)

Genes annotated directly: enables, IEA; IBA (10):
CHD5, CHD8, COPRS, HJURP, HPF1, L3MBTL2, NASP, NCAPD2, NCAPD3, SFMBT1

Genes annotated directly: enables, IBA; IEA (17):
- ASF1A (anti-silencing function 1A histone chaperone)
- PHF6 (PHD finger protein 6)
- NPM1 (nucleophosmin 1)
- SFMBT2 (Scm like with four mbt domains 2)
- NAP1L2 (nucleosome assembly protein 1 like 2)
- BAZ1B (bromodomain adjacent to zinc finger domain 1B)
- CHD2 (chromodomain helicase DNA binding protein 2)
- AIRE (autoimmune regulator)
- RSF1 (remodeling and spacing factor 1)
- ASF1B (anti-silencing function 1B histone chaperone)
- YEATS2 (YEATS domain containing 2)
- SUPT6H (SPT6 homolog, histone chaperone and transcription elongation factor)
- SPTY2D1 (SPT2 chromatin protein domain containing 1)
- DEK (DEK proto-oncogene)
- MYSM1 (Myb like, SWIRM and MPN domains 1)
- PWWP2A (PWWP domain containing 2A)
- ANP32E (acidic nuclear phosphoprotein 32 family member E)

Identifier: GO:0042393
Parent terms: is a protein binding
